general adaptation syndrome, behavioral process
Rattus norvegicus, Gene Ontology annotations

The set of behavioral processes that occur as part of the general adaptation syndrome, the response of the body to a strong, stressful stimulus.

Identifier: GO:0051867
Synonyms: behavioral process during general adaptation syndrome; behavioral response during general adaptation syndrome; behavioural process during general adaptation syndrome; behavioural response during general adaptation syndrome; general adaptation syndrome, behavioral response; general adaptation syndrome, behavioural process
Parent terms: is a behavior; part of general adaptation syndrome
Aspect: biological process
Evidence codes: IEP expression pattern; ISO sequence orthology; ISS sequence or structural similarity

Genes annotated directly (5):
- Crhr1 (corticotropin releasing hormone receptor 1): acts upstream of or within, ISO | involved in, ISS; ISO
- Hcn1 (hyperpolarization-activated cyclic nucleotide-gated potassium channel 1): acts upstream of or within, ISO
- Penk (proenkephalin): involved in, IEP PMID:23665402
- Tmem74 (transmembrane protein 74): acts upstream of or within, ISO
- Zfp212 (Zinc finger protein 212): acts upstream of or within, ISO
